Lichen planus pigmentosus
Homo sapiens, Enrichr library Rare Diseases AutoRIF ARCHS4 Predictions

Set type: genes associated with a disease
Resource: https://amp.pharm.mssm.edu/geneshot/

Genes (200):
LILRB2, MGAT1, IL13RA1, FKBP15, CAPG, KCNAB2, PTPRJ, CD163, KIAA0930, MLANA, MRC1, TICAM1, FLVCR2, ABCD1, ICAM1, HNMT, GRN, MPEG1, CSF1R, CCL17, CD84, DCT, SLC16A6, FOLR2, CCR1,
KCNQ1, MSR1, CTSS, AMPD3, PFKFB3, SLC45A2, NR1H3, C3AR1, RUFY4, STAB1, PPARD, PKD2L1, SPHK1, FNIP2, CEBPB, OSCAR, SQOR, GRAMD4, IFNGR2, NPL, CTSA, CHST11, SLC37A2, ITGAM, PMEL,
CCR5, C5AR1, GPR137B, ZFYVE26, STAT6, GPR143, NPC2, LIPA, ADCY7, CREG1, SGK1, ASAH1, ADA2, PLAUR, CMKLR1, PSAP, CTSD, FTL, TYR, NINJ1, HMOX1, IL1RN, PICALM, MAFB, H6PD,
TNFRSF14, LAMP1, ADAP2, HCK, FMN1, SIRPA, TNS3, CLCN7, NCKAP1L, P2RX7, GAA, MYO9B, SLAMF8, ACP5, FUCA1, IGSF6, CTSB, MSC, SLC15A3, RAPGEF1, MS4A7, ARAP1, ARHGAP31, PLA2G7, C1QA,
EMILIN2, TPP1, SNX1, APOE, APOL6, MITF, GPNMB, CTSH, SNX9, VSIG4, NPC1, MMP12, PPM1M, ITPKB, HEXA, ECM1, TNFRSF1B, WDR81, CD86, TRPV2, OCA2, TEP1, TGOLN2, METRNL, GLMP,
CD1B, ATP6V1B2, RREB1, RASSF4, PTPRE, ITGAX, LILRB4, OSGIN1, TTYH3, CTSL, PILRA, GM2A, IGF2R, GNS, RNASE1, RAB7B, SLCO2B1, CD209, FPR3, SIGLEC9, TMBIM1, SBNO2, CD44, FCER1G, CTSZ,
PLEKHO2, KCNK13, TREM2, IL10RA, SIGLEC1, CYBB, UAP1L1, ANXA5, HEXB, SLC24A5, A2M, MAN2B1, TMEM127, FCGRT, LILRB5, TYRP1, TYROBP, PLEKHM2, PIK3R5, LHFPL2, TPCN1, MYO5A, NFE2L2, CD14, TEKTIP1,
CLEC10A, LACTB, TOM1, LY96, PLOD3, GAS7, TMEM51, MMP19, GSN, DAB2, LGMN, C1QC, FOSL2, SLC43A2, TYMP, MMP9, GPR84, MS4A4A, TLN1, ARHGEF11, CYP27A1, FURIN, IFI30, NCF2, CXCL16
